Organism: Danio rerio
Source: FishEnrichr library GO Biological Process GeneRIF Predicted zscore
Set type: genes predicted for the term from their co-expression with genes already linked to it

Genes (61):
- ndr2 (nodal-related 2)
- sulf2b (sulfatase 2b)
- il4r.1 (interleukin 4 receptor, tandem duplicate 1)
- bag3 (BAG cochaperone 3)
- pdcd4b (programmed cell death 4b)
- ntn1a (netrin 1a)
- msi2b (musashi RNA-binding protein 2b)
- nr5a1a (nuclear receptor subfamily 5, group A, member 1a)
- hsp90aa1.2 (heat shock protein 90 alpha family class A member 1, tandem duplicate 2)
- jdp2b (Jun dimerization protein 2b)
- nsfa (N-ethylmaleimide-sensitive factor a)
- aicda (activation induced cytidine deaminase)
- pcdh15a (protocadherin-related 15a)
- tcf21 (transcription factor 21)
- sdc4 (syndecan 4)
- brca2 (BRCA2 DNA repair associated)
- tmem41b (transmembrane protein 41B)
- celf2 (cugbp, Elav-like family member 2)
- LOC100149700
- avpr1ab (arginine vasopressin receptor 1Ab)
- sema6a (sema domain, transmembrane domain (TM), and cytoplasmic domain, (semaphorin) 6A)
- twsg1a (twisted gastrulation BMP signaling modulator 1a)
- atp6v1h (ATPase H+ transporting V1 subunit H)
- xbp1 (X-box binding protein 1)
- fam20b (FAM20B glycosaminoglycan xylosylkinase)
- klf4 (KLF transcription factor 4)
- slc4a1b (solute carrier family 4 member 1b (Diego blood group))
- fosab (Fos proto-oncogene, AP-1 transcription factor subunit b)
- tgfb1a (transforming growth factor, beta 1a)
- vegfd (vascular endothelial growth factor D)
- kctd12.1 (potassium channel tetramerization domain containing 12, tandem duplicate 1)
- nr4a3 (nuclear receptor subfamily 4, group A, member 3)
- crispld2 (cysteine rich secretory protein LCCL domain containing 2)
- fgf1a (fibroblast growth factor 1a)
- sim1a (SIM bHLH transcription factor 1a)
- atp6v1b2b (ATPase H+ transporting V1 subunit B2b)
- gadd45ba (growth arrest and DNA damage inducible beta a)
- fto (FTO alpha-ketoglutarate dependent dioxygenase)
- gdnfa (glial cell derived neurotrophic factor a)
- wt1b (WT1 transcription factor b)
- fosl2 (FOS like 2, AP-1 transcription factor subunit)
- hsp70.3 (heat shock cognate 70-kd protein, tandem duplicate 3)
- spon1b (spondin 1b)
- pth4 (parathyroid hormone 4)
- buc (bucky ball)
- ahctf1 (AT-hook containing transcription factor 1)
- scube1 (signal peptide, CUB domain, EGF-like 1)
- zic3 (zic family member 3 heterotaxy 1 (odd-paired homolog, Drosophila))
- dpt (dermatopontin)
- lnx1 (ligand of numb-protein X 1)
- nocta (nocturnin a)
- spry4 (sprouty homolog 4 (Drosophila))
- stmn4 (stathmin-like 4)
- atp6v0cb (ATPase H+ transporting V0 subunit cb)
- cyp21a2 (cytochrome P450 family 21 subfamily A member 2)
- ifng1r (interferon gamma related)
- slc25a25a (solute carrier family 25 member 25a)
- asic1a (acid sensing ion channel subunit 1a)
- socs3a (suppressor of cytokine signaling 3a)
- egfra (epidermal growth factor receptor a (erythroblastic leukemia viral (v-erb-b) oncogene homolog, avian))
- slit2 (slit homolog 2 (Drosophila))

Gene list: diacylglycerol catabolic process (GO:0046340)
